MYCT1 (Homo sapiens): relations recorded in MSigDB transcription factor motif sets

MYCT1 has its expression controlled by ETS2; GATA1; GATA6; GTF2A1; GTF2A2; MECOM; MYOD1; NR3C1; SOX9.